Organism: Caenorhabditis elegans
Source: WormBase anatomy annotations

Genes expressed here (5):
- ceh-13 (Homeobox protein ceh-13): WBPaper00002941; WBPaper00003508
- egl-18 (Putative transcription factor egl-18): WBPaper00004833
- elt-6 (Transcription factor elt-6): WBPaper00004833
- hcp-3 (Histone H3-like centromeric protein hcp-3): uncertain, WBPaper00005281
- nhr-2 (Nuclear hormone receptor family member nhr-2): WBPaper00040986 | uncertain, WBPaper00002779

Genes expressed here: WBPaper00040986 (16):
- aptf-4 (Transcription factor aptf-4)
- B0310.2 (C2H2-type domain-containing protein;Putative zinc finger protein B0310.2)
- egl-27 (Egg-laying defective protein 27;GATA-type domain-containing protein)
- F38C2.7 (C3H1-type domain-containing protein)
- his-72 (Histone H3.3 type 2)
- hlh-26 (Helix-loop-helix protein 26)
- hmg-11 (HMG)
- lsy-27 (Zinc finger protein lsy-27)
- mml-1 (BHLH domain-containing protein;Protein WBSCR14 homolog)
- pes-1 (Forkhead box protein pes-1)
- ref-1 (Regulator of fusion ref-1)
- sdc-2 (Sex determination and dosage compensation protein sdc-2)
- sdz-28 (BTB domain-containing protein)
- tbx-11 (Putative T-box protein 11)
- tbx-37 (T-box protein 37)
- tbx-38 (T-box protein 38)

Structure: ABarapp
embryonic cell
Identifier: WBbt:0006192
Parent terms: is a embryonic cell
